Organism: Homo sapiens
Source: Harmonizome dataset Pathway Commons Protein-Protein Interactions
Set type: interacting protein
Association: protein-protein associations from low-throughput or high-throughput protein-protein interaction data
Measurement: association by data aggregation

Genes (875):
AARS1, ABCF1, ACACA, ACAT1, ACLY, ACO2, ACOT13, ACSL4, ACSS2, ACTA1, ACTA2, ACTB, ACTBL2, ACTG1, ACTN1, ACTN4, ACTR1A, ACTR3, ADD1, AFDN, AFG3L2, AGFG1, AGR2, AHNAK, AIMP1,
AIMP2, AKR1C1, AKR7A2, ALDH1B1, ALDOA, ALYREF, ANP32B, ANPEP, ANXA1, ANXA11, ANXA2, ANXA4, ANXA6, ANXA7, AP1B1, AP2A1, AP2A2, AP2B1, AP2M1, AP2S1, AP3D1, AP3S1, APLP1, APOBEC3C, APOL2,
ARAP1, ARCN1, ARF1, ARF4, ARF6, ARFGEF2, ARHGAP1, ARHGDIB, ARHGEF1, ARHGEF5, ARL2, ARPC3, ARPC4, ARR3, ARRB1, ARRB2, ASAH1, ATG12, ATG14, ATG16L1, ATG5, ATP2B1, ATP2B2, ATP2B3, ATP2B4,
ATP5F1A, ATP5F1B, ATP5F1C, ATP5PO, ATP6V1B2, ATP6V1H, ATR, AURKB, BABAM2, BAG2, BAG6, BCLAF1, BECN1, BMP2K, BOLA2, BPNT1, BROX, BYSL, BZW1, BZW2, C11orf58, C1QBP, CACNA1A, CACNA1B, CACNA1C,
CACNA1D, CACNA1E, CACNA2D2, CACNA2D3, CACNB1, CACNB2, CACNB3, CACNB4, CACNG2, CACNG4, CACYBP, CALD1, CALM1, CAND1, CAP1, CAPG, CAPZA1, CAPZA2, CAPZB, CASP3, CATSPER1, CATSPER2, CATSPER3, CATSPER4, CATSPERB,
CATSPERD, CATSPERG, CBS, CBX3, CCDC22, CCT2, CCT4, CCT5, CD9, CDC42, CDC42BPB, CDK1, CDK2, CELF2, CES2, CFL1, CHD4, CKAP4, CKAP5, CLIC2, CLIC5, CLINT1, CLNS1A, CLTA, CLTB,
CLTC, CLTCL1, CNBP, CNGA1, CNGA3, CNGB1, CNN2, CNOT1, COASY, COG1, COG4, COG6, COMT, COPA, COPB1, COPB2, COPE, COPG1, COPG2, COPS2, COPS3, COPS4, COPS5, COPS6, COPS7A,
COPS7B, COPS8, COPZ1, CORO1B, CORO1C, CPA1, CPNE1, CPSF6, CPSF7, CSE1L, CSN2, CSNK1A1L, CSNK2A1, CSNK2B, CST4, CUL1, CUL2, CUL3, CUL4A, CYFIP1, DAB2, DAPK1, DAPK3, DCTN2, DDX1,
DDX18, DDX47, DDX6, DGKE, DGKG, DGKZ, DHRS2, DHX15, DHX30, DIAPH1, DIMT1, DKC1, DLD, DNAAF5, DNAJB1, DNM1, DNM2, DOCK1, DOCK5, DRG1, DSTN, DTYMK, DYNC1H1, ECPAS, EEF1A2,
EEF1B2, EEF2, EFHD2, EFTUD2, EGFR, EHD1, EIF2S3, EIF3B, EIF3F, EIF3K, EIF4A1, EIF4B, EIF4H, EIF5, EIF5B, EIF6, ELAVL1, ELMO1, EMD, EMG1, ENO1, EPB41, EPB41L2, EPN1, EPS15,
ERLIN2, ERRFI1, ESYT1, ESYT2, EXOC4, EZR, FAM120A, FANCD2, FANCI, FARS2, FARSB, FASN, FAU, FBXO25, FDFT1, FEN1, FERMT3, FIG4, FKBP1B, FLNA, FLNB, FLNC, FLOT1, FLOT2, FN1,
FNTB, FSCN1, FUBP1, FUS, G3BP1, G6PD, GALE, GAPDH, GAR1, GART, GBE1, GDI1, GDI2, GET3, GLMN, GLRX3, GLUD1, GMPS, GNAI3, GNB1, GNE, GPA33, GPN1, GRB2, GSN,
GSTK1, GSTO1, GTF2B, GTPBP4, GYS1, H1-2, H1-5, H2AC1, H2AC21, H2AZ2, H2BC11, H2BC12L, H2BC17, H3-3A, H4C6, HADHA, HAUS1, HBG1, HDAC1, HLA-A, HMGA1, HMGB1, HMGB2, HNRNPA3, HNRNPDL,
HNRNPF, HNRNPH2, HNRNPK, HNRNPM, HSD17B12, HSP90AA1, HSPA1B, HSPA5, HSPA8, HSPA9, HSPE1, HSPG2, HTR3A, HTR3B, HTR3C, HTR3D, HUWE1, IDI1, IGF2BP2, IGF2BP3, IGF2R, IGKV4-1, ILF2, ILF3, ILK,
IMMT, IMPDH2, IPO4, IPO5, IQGAP1, IQGAP2, IQGAP3, ITGA4, ITGA5, ITGAV, ITGB1, ITPR1, ITPR2, ITPR3, KANK2, KARS1, KIDINS220, KIF26A, KIF5A, KIF5B, KLC4, KNTC1, KPNA2, KPNB1, KRT1,
KRT10, KRT18, KRT2, KRT31, KRT5, LAP3, LASP1, LCP1, LDHA, LDHB, LGALS1, LGALS4, LIMA1, LIMS1, LRBA, LRP1B, LRP4, LRRC59, LRRK2, LSM12, LTN1, LYPLA2, MACF1, MAP1B, MAP3K12,
MAP4, MAP7, MAPK3, MAPK8, MAPRE1, MARCKS, MCM2, MCM3, MCM4, MCM6, MCOLN1, MCOLN2, MCOLN3, MDH2, MDN1, MINPP1, MPP1, MPRIP, MROH1, MRPL13, MRPL43, MRPS23, MRPS28, MRPS34, MRPS6,
MRTO4, MSI2, MSN, MVB12A, MX1, MYH1, MYH10, MYH11, MYH14, MYH9, MYL12A, MYL4, MYL6, MYL6B, MYLIP, MYLK, MYO1B, MYO1C, MYO1D, MYO1E, MYO1F, MYO6, NAA15, NACA, NADSYN1,
NAP1L1, NAP1L4, NAPA, NAPG, NARS1, NAT10, NCBP1, NCKAP1, NDUFA2, NDUFA5, NDUFA9, NDUFS1, NDUFS3, NDUFV2, NECAP2, NEDD4, NHP2, NOLC1, NOP10, NOP53, NOP58, NPM1, NRBF2, NSF, NTPCR,
NUCLEOLIN, NUDC, NUP155, NUP188, NUP205, NUP210, OLA1, ORAI1, OSBP, OXSR1, P2RX1, P4HB, PA2G4, PAFAH1B2, PAFAH1B3, PAICS, PAN2, PCBP1, PCNA, PDAP1, PDCD10, PDCD5, PDCD6, PDHB, PDIA3,
PDIA6, PDLIM5, PDXK, PELP1, PFKFB2, PFKFB3, PFKL, PFKM, PFKP, PGAM5, PGK1, PHACTR4, PHB1, PHGDH, PI4KA, PICALM, PIK3C3, PIK3CG, PIK3R4, PIP, PIP4K2C, PITPNB, PKM, PLA2G4A, PLCD3,
PLEK2, PLIN3, PLS1, PNKD, POLR1A, POLR1C, POLR1E, POLR1G, POLR2C, POLR2G, POTEKP, PPIA, PPIB, PPID, PPIH, PPM1A, PPM1B, PPP1CA, PPP2CA, PPP2R1A, PRDX1, PRDX3, PRDX6, PRKCA, PRKCB,
PRKDC, PRMT1, PRMT5, PRPF19, PRPF4, PRPS2, PSMA2, PSMA3, PSMA5, PSMA6, PSMB1, PSMB2, PSMB3, PSMB5, PSMB6, PSMC6, PSMD11, PSMD13, PSMD3, PSME3, PSMG1, PSMG2, PTCH2, PTER, PTGES3,
PTPN11, PTPRA, PUF60, PYCR2, PYGB, QARS, QKI, RAB10, RAB11A, RAB11B, RAB11FIP5, RAB1A, RAB35, RAB5A, RAB5B, RAB5C, RAB7A, RAB8A, RAC1, RAC2, RACK1, RAE1, RALY, RAN, RANBP9,
RAP1B, RAP2B, RBBP4, RBM10, RBM12, RBMX, RCC1, RCC2, RGS3, RHOA, RHOB, RHOC, RNH1, ROCK1, ROCK2, RPA1, RPA2, RPL10A, RPL12, RPL13A, RPL14, RPL15, RPL17, RPL18, RPL21,
RPL22, RPL23A, RPL24, RPL27A, RPL28, RPL29, RPL31, RPL35, RPL36, RPL38, RPL4, RPL5, RPL6, RPL7, RPL8, RPLP2, RPN1, RPS10, RPS15, RPS16, RPS17, RPS19, RPS2, RPS23, RPS24,
RPS25, RPS26, RPS3A, RPS7, RPS8, RSU1, RTCA, RTCB, RTRAF, RUBCN, RUBCNL, RUVBL2, RYR1, RYR2, RYR3, S100A8, S100A9, SAFB, SAG, SAR1A, SAR1B, SCP2, SCRIB, SCYL2, SDC3,
SEC22B, SEC23A, SEC23B, SEC24C, SEC31A, SEC61B, SEH1L, SEPTIN11, SEPTIN2, SEPTIN7, SEPTIN9, SERBP1, SERPINB1, SERPINB6, SERPINH1, SET, SF1, SF3A2, SF3A3, SF3B1, SF3B2, SGTA, SH3GLB1, SH3GLB2, SHC1,
SIPA1, SLC25A1, SLC27A4, SLC2A1, SLC3A2, SLK, SMAP2, SMCHD1, SMG1, SNAP23, SNAP29, SND1, SNRNP70, SNRPA, SNRPA1, SNRPB, SNRPD1, SNRPD3, SNRPE, SNU13, SNX2, SORBS1, SPTAN1, SPTBN1, SRBD1,
SRI, SRM, SRP14, SRP68, SRP72, SRRM2, SRSF1, SRSF3, SRSF9, SSB, SSBP1, SSRP1, ST13, ST13P4, STARD10, STAT1, STAT3, STAT5B, STIM1, STIP1, STK38, STOM, STON2, STRAP, STRN3,
STX4, STX7, STXBP3, SUB1, SUMO2, SUPT16H, SUPT5H, SYNCRIP, TAGLN2, TALDO1, TARS1, TCOF1, TECPR1, TFAM, TFRC, TGM2, THOC2, THRAP3, TK1, TKFC, TKT, TLN1, TMOD3, TMPO, TNPO1,
TOP1, TP53I3, TPCN1, TPCN2, TPM3, TPM4, TPR, TPT1, TRAP1, TRAPPC3, TRDN, TRIM28, TRPA1, TRPC1, TRPC3, TRPC4, TRPC4AP, TRPC5, TRPC6, TRPC7, TRPM1, TRPM2, TRPM3, TRPM6, TRPM7,
TRPM8, TRPV1, TRPV2, TRPV3, TRPV4, TRPV5, TRPV6, TTC39B, TTC9C, TTLL12, TUBA1C, TUBA3C, TUBA4A, TUBB, TUBB2A, TUBB4B, TUBB6, TYMS, U2AF1, UBA1, UBA52, UBB, UBC, UBD, UBE2L3,
UBE2M, UBE2N, UBE2O, UBQLN1, UBR4, UBXN1, UNC45A, USP10, USP15, USP39, USP45, UVRAG, VAC14, VAPA, VASP, VCAM1, VCL, VDAC1, VIM, VPS26A, VPS28, VPS35, VPS4B, VSNL1, VTA1,
WASF2, WDR11, WDR77, WDR82, WIPI1, XPO1, XPO5, XPO7, XPOT, XRCC5, XRCC6, YBX1, YES1, YLPM1, YTHDF2, YWHAB, YWHAE, YWHAG, YWHAH, YWHAQ, YWHAZ, ZFR, ZRANB2, ZW10, ZYX

Set: MYL12B
myosin, light chain 12B, regulatory. The activity of nonmuscle myosin II (see MYH9; MIM 160775) is regulated by phosphorylation of a regulatory light chain, such as MRLC2. This phosphorylation results in higher MgATPase activity and the assembly of myosin II filaments (Iwasaki et al., 2001 [PubMed 11942626]).[supplied by OMIM, Mar 2008] (NCBI Entrez Gene Database, 103910)
Link: http://www.ncbi.nlm.nih.gov/gene/103910
